Organism: Mus musculus
Source: miEAA, miRTarBase mature

microRNAs (1):
mmu-miR-7b-5p

microRNA set: Gnl1
